Organism: Homo sapiens
Source: Enrichr library Rummagene signatures
Set type: gene sets mined from supplementary tables of open-access papers
Resource: https://rummagene.com/

Labelled up (19):
APP, ATXN1L, CPSF4, CSE1L, CYTH2, E2F2, ERC1, FASN, FEN1, FHL2, MAP3K14, MT-ND4L, POM121, POM121B, POM121C, RGS12, RTN4, SETD1A, SMC1A

Gene list: PMC10328077-EMBR-24-e56467-s007.xlsx-apoE3 FH Vs apoE2 FH-Dataset EV2 - List Of All Genes Showng Up- Or Downregulation Between apoE3 FH And apoE2 FH Incubated Samples In Aβ Phagocytosis Assay
Study: PMC10328077
